Transcription factor: Etv5 (ets variant 5)
Organism: Mus musculus
Source: TFLink, small- and large-scale evidence (part 3 of 3)

Targets, continued:
Vcf1, Psmb4, Plin3, Pcmt1, Pidd1, Lnpep, Fbxo5, Klhl9, Cog3, Dipk1a, Htr1b, Mga, H2ac13, Sgf29, Ube2q1, Ttyh1, Pdhx, Vac14, Ntm, Fnip2, Hkdc1, Adamts4, Anapc13, Zmynd8, Clk2,
Arl1, Rgs9bp, Cdk8, Dnajc5, Glis2, Otud1, Trmt10c, Ncmap, Parpbp, Atp5pb, Irak1, Uhrf2, Imp4, Pycr3, Glis1, Zfp710, Glipr2, Jagn1, Acsl4, Igsf9b, Mrpl11, Copg1, Syt8, Tgs1, Senp7,
Pdlim5, Brip1, Copg2, Esf1, C1d, Mtg2, Cldn34c1, Usp38, Ess2, Ppp1r9b, Homer1, Slc52a2, Lsg1, F2r, Upf3a, Ccna2, Cyp2ab1, Fam193a, Dclre1c, Asb15, Neil2, Stag2, Trmt9b, Cpox, Pla2g5,
Nmi, Dcaf11, Kiz, Arhgef19, Trpc3, Eya3, Rbm6, Nolc1, Nup35, Arhgap10, Zfp446, Dmkn, Tpcn1, Wdr75, Ifnar2, Pgd, Esrrg, Mfap3l, Sertad4, Sav1, Gins2, Tbx4, Cib1, Csnk1e, Acad10,
Klhl15, Txndc16, Atp2c1, Eif4a1, Cep89, Rnf44, Stard3, Cacna1d, Perp, Malt1, Fbxo43, Sub1, Bcl9, Zfp943, Naa11, Dpysl5, Usp6nl, Cdc23, Casp9, Svil, Pank4, Kif22, Shisa9, Mrgbp, Gm10699,
Tmbim6, Zc3h18, Metap1d, Morf4l1, Srrt, Rabepk, Ssc4d, Chst2, Slc25a30, Impdh2, Slc27a3, Ifngr1, Mybph, Efhd2, Cyp2u1, Dcaf7, Ero1b, Fem1a, Utp11, Apex2, Ckmt2, Ccdc28a, Gm10549, Mad2l1, Dpcd,
Rps20, Gm44503, Ndufaf6, Macrod1, Kxd1, Sfmbt1, Cdx1, Zfand2b, Sgtb, Zfp41, Zdhhc9, Sntb2, Srek1ip1, Ints3, Cog8, Slc35f3, Slc9a8, Cpeb3, Tmem222, Gorasp1, Osmr, Gm27021, Sec16b, Akt1, Supt20,
Cflar, Tmem208, Acvr1, Lrrc1, Pym1, Mamdc4, Obi1, Orc3, Nop58, Clk1, Usp8, Gm5468, 2210016L21Rik, Tmem139, Ranbp9, Fubp3, Nfs1, Erlin1, Zfp605, Amacr, Armc2, Aktip, Htr6, Zfp346, Ppp3r1,
Icam5, Tmem184b, Trmt61a, Nup88, Sirt6, Nmnat1, Asap2, Krt8, Prkar1b, Arl13b, Lipt1, Zbtb46, Dmtf1, Fat1, Selenow, Cited2, Rab25, Trmu, Dalrd3, Spata17, Ppm1d, Rnf20, Mmgt2, Ikzf4, Fbxo38,
Tpp2, Chn2, Rapgef4, Ttc5, Gmnn, Ube2z, Kyat3, Trpm4, Htatsf1, Bbip1, Pja1, Diaph3, Cilk1, Nckap5l, Tbk1, Zfp691, Zfyve1, Lancl1, Eda, Chid1, Sdhc, Miga2, Acvr2a, Cdk9, Cstf3,
Rcor2, Eif2ak4, Ky, Ech1, Pigm, Atp6v0d1, Capn7, Tram2, Ndufa6, Nr6a1, Hagh, Rpn2, Lca5, Creb1, Pin4, AA474408, Sumf1, Dedd, Chmp2a, Armc6, Trappc6b, Erh, Adam12, Cd37, Ccdc191,
Exosc9, Zbtb35, Uqcc3, Mafg, Crebzf, Gjb3, Srd5a1, Rere, Chrac1, Idh1, Nudt8, Tnrc6c, Pcf11, Ik, Ntn1, Cep55, Myh7b, Ssrp1, Axdnd1, Tnrc6a, Mfsd2b, Atp11b, Cers5, Rfc2, Fam193b,
Safb, Fgd6, Yap1, Cystm1, Spdya, Psme3, Dvl1, Osbp, Yae1d1, Borcs6, Tuba3a, Ier3ip1, Gale, Depdc5, Ppm1a, Arl5b, Tinf2, Wdr3, Ormdl2, Mmp23, Cxxc1, Cul4a, Rigi, Kdm2b, Cdt1,
Fance, Adamts18, Med1, Nsun5, Gins1, Ttll1, Usp4, Tsn, Far1, Ndufaf3, Vps13b, Mvd, Tmem106b, Rbpms, Rps15a, Map1a, Tbc1d2b, Srsf7, Hdhd5, Stk25, Chchd6, Zfp112, Dnhd1, Ipo7, Uggt2,
Mmp28, Ddx19b, Sun1, Eci2, Pfdn2, Hs3st2, St7, Moap1, Zscan25, Ighmbp2, Srrm2, Pgp, Rock2, Prrg2, Alg8, Ccar1, Fth1, Dus4l, Gadd45a, Enpp4, Tpp1, Larp1b, Tars1, Chuk, Rab3il1,
Arl4d, Rnf24, Abhd4, Arl2bp, Cmtm6, Ano1, Mfap4, Fibp, Ccz1, Pea15a, Ccdc51, Fcna, Rab2a, Mrpl53, Tnfrsf8, Prr3, Tulp1, Garin1b, L1td1, Hilpda, Ankzf1, Slc25a42, Cd9, Mgll, Gba1,
Manf, Marchf2, Ints4, Gaa, Irak4, Prr12, Ccdc15, Dnlz, Psmd13, Zfp712, Aspm, Ranbp6, Rtf1, Wfdc3, Rpl18, Wdr19, Dph7, Skic3, Natd1, Slc12a2, Lep, Atxn10, Mtrf1l, Ercc8, Tmem120a,
Cops3, Fmr1, D930048N14Rik, Zfp407, Klhdc7b, Smurf2, Bbof1, Bhlhe40, Ifitm2, Atg4c, Faxc, Dtd2, Lgr6, Gjd2, Map1b, Rprd2, Gm20683, Etv5, Rpusd1, Zcchc9, Matr3, Hist1h2ap, Klhl17, Slc61a1, Edil3,
Adra1d, Dnajc17, Slc60a2a, Katnbl1, Tgm1, Gm29427, Lin37, Mgat5b, Gcnt4, Babam2, Pgs1, Abcd4, Dync1h1, Itm2b, Cdk14, Ets1, Xrn1, Birc3, Nelfb, Dlg1, Tmem214, Unc79, Ndufb6, Rps3a1, Lmnb2,
Casp7, Eif3b, Uqcr11, Rdm1, Tsc2, Wipf2, Trim6, Dbil5, Kifc2, Sox8, Ehhadh, Mok, Prrx2, Foxk2, Pitpnm1, Rpl30, Syt3, Cdhr4, Sumo2, Tsfm, Rbbp5, Slc25a35, Ikbip, Brd10, Acly,
Cd83, Ccdc146, Arl8b, Sprn, Ipo13, Tmem97, Lmna, Rab26, Polb, Nectin3, Pim3, Chchd7, Paics, Polr1a, Bmp8b, Cep295, Zdhhc20, Zfp334, Tnrc18, Gm42688, Lamb3, Llgl2, Foxa2, Tomm22, Commd10,
Amd1, Lyar, Epb41l4b, Cox17, Bbs10, Stk32a, Atp7b, Lrrc45, Lrmda, Pnn, Pprc1, Abcc8, Pus10, Osbpl2, Phf5a, Rgs3, Apbb3, Oxsr1, Brf1, Synrg, Ctxnd1, Large1, Aox3, Tmem131l, Tifa,
Or5b98, Pals2, Enpp1, Cldn15, Trpm6, Bola2, Osbpl7, H2az1, Arap2, Pipox, Phrf1, Zc3h6, Ube2e1, Fam13c, Glt1d1, AW554918, Entpd7, Tbc1d32, Fam216a, Cct7, Ddx56, Gpr37, Rars2, Gm10718, Gemin8,
Ccdc71, Rictor, Tmed5, Krtap4-25, Atrn, Lemd1, Trmt5, Arx, Tm9sf1, Rab3ip, Lrp12, Triobp, Lmbr1l, Kdm6b, Atp6v0a1, 1810010H24Rik, Whr1, Tmem132a, Tst, Rpp21, Cep95, Acrbp, Aup1, Myof, Zfp961,
Zfp39, Hyou1, Rab3gap1, 2810408A11Rik, Gmps, Kmt5c, Lhfpl2, Prkab1, Angptl8, Epb41l1, Ccdc59, Mylip, Rhno1, Baiap3, Zng1, Mbnl1, Syt15, Crhr2, Rps13, Cntfr, Atpsckmt, Wfdc2, Cmtm8, Pdcd10, Slc35f6,
Fam237b, Rpl5, Ghr, Pthlh, Rbck1, Map6, Zranb3, Ccdc163, Arhgef7, Dclre1b, Rad17, Zdhhc8, Hdac7, Tspan11, Nemf, Cntrob, Asic1, Erfe, Tdrd3, Gm20458, Parg, Nkapd1, Rai2, Nfkbil1, Pak4,
Zc3h12a, Yipf2, Bcs1l, Slc34a3, Acad9, Arhgap20, Rnmt, Nol12, Dpm3, Zfp958, Unc5b, Slx9, G6pdx, Arcn1, Traj32, Syap1, Rap1b, Tbcc, Tex30, Zfp777, Tfrc, Nucleolin, Timeless, Nkx1-2, Rnase4,
Yipf3, Slc6a6, Gas2l1, Pex11g, Prickle3, Aplp2, Calr, Hspa9, Vps8, Golm1, Ruvbl1, Ift122, Alkbh1, Crip3, Proser2, Qrich1, Phf24, Cdc6, Fbxw11, Dram2, Gjc1, Chmp3, Psma8, Man2b2, Fry,
Nr2c1, Taf5, Cant1, Trap1, Rhog, Dnaja1, Gcc2, Cdk1, Mccc2, Carhsp1, Fgf4, Faf1, Pofut2, Kif2c, Alg5, Ralgps2, Tmf1, Gm28051, Hexd, Rab13, Prpf38b, Actn4, Mrps12, Ergic3, Pkd2l1,
Rora, Slc39a1, Dele1, Necap1, Mims2, Arhgap28, Smarcd2, Tmem275, Copa, Gorasp2, Polr2h, Zfp444, Chrnb1, Dennd2d, Wdr53, Rfc1, Zfp629, Cabp1, Mmachc, Ola1, Myh9, Dera, Clptm1l, Gna12, Selenos,
Nsl1, Abitram, Myo1d, Ccdc136, Mtco1, Ankrd27, Maip1, Haus8, Copb1, Batf2, Mon2, Hacl1, Tmem9b, Polr3b, Lamtor1, Kif3b, Ap5m1, Rcn3, Lyrm7, Nagpa, Med31, C2cd3, Zfp184, Taf3, Macrod2,
Pola1, Metap1, Cdk12, Phtf1, Nckap5, Hspbap1, Ssna1, Ubfd1, Cnot7, Zdhhc6, Odc1, Rcbtb1, Hdhd3, Ckb, Spopl, Xpc, Tut1, Nadsyn1, Ankrd54, Snx9, Ccp110, Farp1, Urb1, Wdr44, Aldh1a3,
Lpcat3, Lipt2, Pdp2, Arhgap6, Eme1, Btbd9, Kdm5c, Ctu1, Cdc34, Stard9, Timp2, Cadm1, Rpain, Slc41a2, Batf, Dnai4, Galnt17, Acbd3, Mmp21, Cog6, Slpi, Tcf25, Efna5, Dusp2, Gstz1,
Mbd3, Jph1, Slc41a1, Mettl4, Cks2, Tdh, S100a2, Rell2, Gas1, Atxn7, Tjp2, Tpd52, Arid3b, Wtap, Nsun4, Mettl25b, Pofut1, Slc7a10, Fev, Unc5a, Nmd3, Dnajc10, Nadk, Gpalpp1, Flot2,
Fip1l1, Cyren, Prpf3, Zfp61, Spty2d1, Hsbp1, Rab3d, Pigw, Mast2, Tbp, Pcbp1, Fam219b, Otx1, Exoc3, Stag3, Morn5, Marchf5, Slc30a7, B3galt6, Timm50, Gabarapl1, Creld2, Atxn2l, Lsm8, Rhoq,
Zfp35, Glis3, Exosc1, Atg4d, Pdcd2, Wfs1, Kmt5b, St3gal5, Senp8, Zbtb14, Dab2ip, Naa38, Ttc41, Stk40, Fosl2, Ass1, Pwp1, Ern1, Sec23ip, Ap1b1, Apoc2, Birc6, Gstt1, Rps12, Khdrbs3,
Mxi1, Nubp1, Mrps6, Hcfc1r1, Fam161a, Pgap6, Gtf3c2, Casz1, Glt8d1, Cox15, Erich4, Plch2, Lrrc8e, Gpr156, Mmp25, Acadvl, Lrp11, Naaa, Lyset, Tcf4, Ntaq1, Alpk3, Eif5, Aifm2, Nfyc,
Mrpl43, Atm, Mcur1, C8g, Rnf212, Rps27, Ndufb2, Hmox1, Pik3ca, Rxylt1, Ino80e, Rbm28, Ltb4r1, Nova1, Nupr1, Trim16, Neil3, Pfkl, Prr29, Atn1, Alyref, Ppme1, Zcchc2, Cryz, Tcp1,
Ublcp1, Shf, Pih1d1, Kif9, Fam178b, Xkr7, Nudt19, Nop16, Slc35b1, Snap23, Top3b, Apbb1, Sf3a1, Exosc4, Pias4, Snapc3, Phldb2, Lrat, Arl3, Mrps10, Gne, Irf2, Cmc2, Zfp938, Inhca,
Mark3, Ercc4, Cnbp, Usp33, Lrrc20, Dync1li2, Flnc, Igsf6, Slc31a1, Rwdd2b, Tyw5, Uckl1, Il1rap, B3galnt2, Ctr9, Cct5, Porcn, Hadhb, Tax1bp1, Hic1, Kif1c, Rasl10a, Plekhd1, Cinp, Nbea,
Fbxo24, Gtf2a2, Nmbr, Dgcr8, Ddrgk1, Hypk, Tor1b, Fyn, Asic4, Leprot, Apc, Bpifb4, Dnajb4, Hmgn5, Tmem184c, Tomm5, Tnks2, Akirin1, Pigh, Smarca5, Aldh1l1, Tsc22d1, Scp2, Itgb1, Btg2,
Mtrr, 9430015G10Rik, Nnat, Amph, Tsen34, Pi4kb, Twnk, Ube2v2, Atf7ip2, Fastk, Dnaja4, Zmym1, Ube2l3, Traf3ip3, Efna1, Nop56, Areg, Rbm47, Dhcr7, Rft1, Arfgap2, Nub1, Noc3l, Ddhd1, Mrpl33,
Aebp1, Atp5po, Cfap119, Cdca8, Polr2g, Odf2l, Gstt3, Cnot12, Pemt, Spdl1, Polr2b, Ercc6l, Prdm1, Lrfn1, Comtd1, Sel1l, Nt5m, Map7d1, Pepd, Eif3l, Plin5, Nol10, Dnai1, Msto1, Gchfr,
Dock9, Parn, Atf6b, Aldh7a1, Socs4, Uqcrh, Sh3bp2, Ndufaf4, Med14, Pon3, Plet1, Smarce1, Pcnt, Panx1, Itga9, Josd1, Ttbk2, Cxxc5, Asxl1, Enho, Slc24a3, Sbno2, Slc9d1, Arhgef10l, Nrdc,
Cmpk1, Susd6, Eef1akmt1, Dus1l, Pwp2, Fahd2a, Trim26, Wfdc21, Rps11, Dapk3, Rnasek, Derpc, Clba1, Hmga2, Nt5c2, Cyth2, Psmc3, Rps6, Rpl38, Zdhhc16, Synj2, Tbc1d4, Adk, Mrfap1, Cass4,
Rpl39, Sin3a, Arpp19, Blvrb, Inpp1, Dusp16, Smap2, Arf3, Melk, Glud1, Tbl2, Crot, Mtdh, Pmpcb, Nop53, Tmem123, Lamtor3, Snx21, Vps9d1, Rest, Slc28a1, Arl4a, Bora, Zfc3h1, Slc25a22,
Stx5a, Smc5, Supv3l1, Pdgfb, Vta1, Il10rb, Sgpl1, Nol11, Fbxo42, Stox1, Exoc8, Mrpl1, Rab35, Fgf18, Rmnd5a, Smarcd1, Wnt4, Cacna2d3, Sms, Il1rapl2, Snrnp200, Lix1, 1700020L13Rik, Ap1m2, Sptlc1,
Wdr77, Nod1, Gpatch2l, Egf, Ino80, Ier5l, Dtd1, Med30, Etv3, Pi4ka, Prr14, Myc, Map3k6, Lgals9, Tbx3, Angptl4, Rplp1, P2rx5, Chst13, Ccdc77, Fez2, Syvn1, Slc35b3, Irs1, Comp,
Tsen54, Alg14, Snrpe, Ttl, Sfta2, Tmt1a, Cog7, Nasp, Tnfsf12, Rabl6, Tsga10, Fbxo9, Ttc19, Vdac3, Tigd2, Serac1, Rarg, Ap3s2, Srp14, Stk11ip, Zfyve27, Arhgef18, Zmynd19, Naa80, Cnnm3,
Asb8, Mrpl17, Spns2, Dynlt1, Immt, Srxn1, Pced1b, Muc1, Afg1l, B4galt1, Commd4, Sec24a, Fam47e, Pacs2, Fastkd5, Zfp423, Evi5l, Kcnk1, Zfp597, Dgka, Csnk1g1, Mif4gd, Ppib, Ndufa2, Ppp1r21,
Ostf1, Gemin2, Ecd, Acaca, Cfap97d1, Wdr59, Med10, Tspear, Bdh1, H3-3a, Ifi211, Slc26a11, Rassf2, Acbd5, Zfp524, Hnrnpd, Septin9, Dguok, Repin1, Rps26, Btbd8, Csnk1d, Uba6, Qng1, Ppia,
Pyroxd1, Spc24, Cldn12, Calr3, Gnb2, Selenok, Tor1a, Polm, Zfp472, Hyls1, Mettl5, Gm10717, Zc3h12c, Zfp708, Rerg, Tbcel, Enox1, Qtrt1, Pttg1ip2, Ap3b1, Gramd2a, Gyg1, Edrf1, Nsrp1, Eloc,
Man2b1, Rwdd2a, Slc25a39, Casp8ap2, Rrm2b, Dnm2, Trim44, Fchsd2, Pold3, Ppp1cb, Dnajb11, Strbp, Smg8, Chchd5, Ehmt2, Stxbp4, Cplane1, Tex29, Dusp6, Rgs7, Mapk14, Qrfprl, Nav2, Etfb, Btbd2,
Zfp619, Nudt5, Krt16, Slc38a12, Fech, Zbtb24, Zfp974, Fbxo2, Rbm14, Gramd2b, Vezf1, Depdc1b, Cpsf2, Papss1, Ltbr, Osbpl5, Myl6b, Gatd1, Hrh3, Vamp5, Zbtb41, Zfp623, Cds1, Xpnpep3, Rrp36,
Fbrsl1, Tmem240, Paqr3, Tollip, Cirsr, Lnx2, Syngap1, Sik3, Asxl3, Ahctf1, Ubxn1, Atp5pd, Elk1, Rgl1, Ccdc148, Ltbp1, Ythdf1, Ubr7, Fam168a, Maml1, Polr1e, Hspb6, Chaf1b, Echdc3, Cenpf,
Naa40, Klhl28, Gpr137c, Smad6, Spmip8, Nme3, Ctdspl2, Zbtb44, Arl14ep, Pou3f3, Irag2, Cmc1, Zfp105, Ptcd3, Msx3, Isoc1, Rnf207, Arid2, Kpna6, Npnt, Atp6v1h, Pitx2, Mixl1, Ociad1, Fam110b,
Sanbr, Xab2, Six4, Iqank1, Dnajb12, Pcyt2, Slc25a5, Afmid, Hus1, Fermt1, Cit, Cgas, Rnf2, Zfp787, Adrm1, Ubap2l, Ndufa7, Gins3, Tcf7l2, Slc39a3, Gga1, Hgs, Ciao2b, Map3k2, Cldn5,
Megf6, Parp11, Ino80b, Gapdh, Rbm19, Ppwd1, Klhl1, Ly6k, Xpo7, Clhc1, Pla2g6, Siae, Pnisr, Sestd1, Hcn2, Exd2, Trim25, Fos, Nelfa, Lrrc8a, Tlk1, Abi2, Snapc4, Sptb, Hmgb3,
Tigd5, Prrc2b, Slc30a6, Trim35, Smim20, Bivm, Ang, Tab2, Rprd1b, Maskbp3, Dlgap4, Atp10a, Creb3, Sult2b1, Nptxr, Rps6kb2, Shroom1, Ubl3, Dusp22, Laptm4b, Bard1, Hif1an, Mrps33, Slco4a1, Mrps23,
Actg1, H2bc12, Lrrc61, Rif1, She, Fbxl8, Atp8b2, Samd15, Drosha, Arl6, Pheta1, Abca3, Gca, Atp9b, H2ac6, Phlda3, Ncstn, Zfp329, Marchf1, Tmed8, Ncaph2, Slc25a1, Aknad1, Cacna1c, Pik3r4,
Dis3l, Dhx35, Tmem248, Mpc1, Myom3, Alyref2, Cops7b, Proser3, Prkci, Scd2, Lbh, Exo1, Pold4, Muc6, Ttc16, Osbpl8, Surf6, Ddx24, Map4k1, Dennd3, Diablo, Krt7, Kif15, Lgi4, Gtf2ird2,
Col11a2, Zmynd12, Arhgdia, Nrn1, Ppp1cc, Pabpc4, Capn3, Kcnj8, Klhl22, Parp16, Coa8, Sphk2, A730071L15Rik, D330020A13Rik, Tnfaip1, Cyb5r1, Safb2, Slc9a1, Rps15, Tpbg, Rpl34, Rpl27, Tmem126a, Nedd1, Sec14l4,
Atp5f1c, Rab9, Clic4, Ubxn8, Poc1a, Arhgap11a, Tmem65, Kcnip2, Gse1, Rpl22, 4933424G06Rik, Ndufv3, Rack1, Scnm1, Elp2, Camkv, Tle5, Zfyve28, Wipi1, Ctsd, Tefm, Piga, Gm12258, Ptpn12, Tmem175,
Anxa2, Mrpl44, Hs2st1, Pwwp2a, Dab2, Limk2, Smpd5, Hoxa11, Smim33, Ntn3, Wdr76, Gfpt1, Chd8, Atp5mc1, Taf1a, Duoxa1, Ppcdc, R3hdm4, Fanci, Cd164l2, Psmg2, Cacna1a, Capn5, Clasrp, Fbxl6,
Gm9945, Tada1, Ptp4a2, Ube2k, Polr2m, Inpp5e, Prex1, Zfp462, Specc1, Zfp280b, Ndufa9, Slc29a4, Slc9a5, Sirt1, Tsr1, Fmo5, Apobr, Tmem170b, Atg14, Washc4, Dnajc6, Psme3ip1, Mterf1b, D16Ertd472e, Lin7b,
Mecom, Apeh, Pitpnm2, Fam110a, Dhps, Pkn2, Hexb, Lrrc51, En2, Rbm34, Rfesd, Ssmem1, Nxf1, Pdik1l, Xbp1, Cobl, Cpsf7, Cnot3, Rsph6a, Ecpas, Arhgef39, Arhgap29, Naaladl1, Thap2, Pfkfb1,
Reep5, Cfap100, Arih2, Khdrbs1, Radil, Capns1, Ice1, Pcdh19, Mapre1, Erbb2, Zbtb25, Lactb, Plk2, Alkbh2, Padi4, Kdm4a, Traf3, Ccdc24, Poll, Gm49342, Lrrc46, Prag1, Gatb, Sh2b3, Rlim,
Mboat7, Epb41l5, Actr10, Ylpm1, Lat2, Zfp644, Sncb, Zbtb2, Iqce, Crb3, Lrpap1, Cnpy3, Dnajc7, Decr1, Mydgf, Rtraf, Cacna2d4, Cisd1, Pcgf2, Dync2h1, Zbed4, Aatk, Galnt2, Slc25a51, Sorcs2,
Lrrcc1, Thumpd2, Pomt1, Pgm2, Dennd2c, Retreg2, Phkb, Zc3h8, Lrrc8c, Oaz1, Prep, Tc2n, Ivns1abp, Bcr, Cbfa2t2, Cox7a2, Sox13, Nek11, Cchcr1, Chd1l, Auts2, Phldb1, Ep300, Pxdn, Cnih1,
Ago3, Extl3, Gm5617, Mgst3, Aqp5, Gtf2b, Rbmxl1, Gart, Zfp426, Tsku, Obsl1, Mrpl14, Pxmp4, Cnot8, Fcf1, E2f7, Braf, Mutyh, Dnajc13, Pgbd5, Map4k3, Plekhm2, Tex2, Sppl2a, Slc5a3,
Tnnt1, Rnf10, Cfap57, Wdr7, Asb3, Acaa1a, Marveld1, Rps10, Atp5mc3, Fbxl13, Tnpo2, Ndrg1, Exoc1, Mta1, Hnrnpa3, Cyp39a1, Rhbdf1, Mettl25, Dlst, Trip11, Ip6k3, Slc31a2, Scfd1, Med11, Shmt1,
Nt5c, Ltc4s, Galt, Trappc12, Ssh2, Tmem59, Nthl1, Ppdpf, Get3, Esrra, Sprtn, Vegfb, Zswim3, Chd2, Zbtb18, Atp5mj, Dtx3, Romo1, Pigq, Cnppd1, Ubash3b, Mcrip1, Tmx4, Fam174a, Srebf2,
Xylt1, Selenop, Rpia, Resf1, Garnl3, Echdc2, St6galnac4, Naf1, Tmbim4, Cnot1, Zfp81, Cert1, Dpy19l3, Ncapd2, Heatr5a, Cd164, Lrif1, Rpl28, Brwd1, Prodh, Cc2d1a, Septin2, Zfat, Slc25a23, Afg3l1,
Trip13, Ppp6r1, Skp1, Klhl26, Cdk20, Fhl2, Fam171a2, Syn3, Hmg20b, Etv4, Zfp748, B230217C12Rik, Clcnka, Ighv1-9, Phf20l1, Maml3, Amfr, Ptpn3, Mrps2, Mospd2, Zranb2, Atp5f1b, Polr3h, Use1, Eeig2,
Atp2a1, Dner, Ldaf1, Gspt1, Tada2b, Slc30a5, Kif11, Frs3, Smg1, Strc, Fbl, Ecscr, Mapkap1, Cdc45, Ark2n, Zbtb38, Psmd12, D17H6S53E, Rplp2, Taf8, Acot2, Utp23, Bhlhe41, Utp6, Fhl3,
Zmiz1, Rad9b, Ebna1bp2, Dnajc3, Trappc10, Pfdn6, Atg5, Zbtb48, Ptpn18, Cbl, Cyp20a1, Picalm, Stard4, Mxd4, Aste1, Eif5a, Lrwd1, Ubac2, Kat6b, Zcchc4, Rnf114, Gtf3c5, Ska3, Syngr1, Plpp5,
Simc1, Utp20, Cog2, Zfp658, Gipc2, Mmut, Yjefn3, Carm1, Slc30a9, Opcml, Hars1, Mrto4, Por, Stub1, Cfap54, Rad51ap1, Dusp7, Dcun1d4, Plin2, Rasal3, Cenpk, Ccdc9, Otud4, Il11ra1, Rnf227,
Tmed10, Chpf, Ecm1, Caskin1, Mysm1, Galnt1, Tchp, Ago1, Pigp, Mecp2, Celsr3, Tm2d3, Gabpb1, Luc7l, Prr13, Rgs20, Rmnd1, Mapk6, Lrrc24, Capzb, Wdr1, Pcmtd2, Csnk2a2, Il4i1, Trpv3,
2610008E11Rik, Slc25a44, Tmem41b, Taf12, Stip1, Gm2a, Znfx1, Inip, Il17rd, Sgo1, Vdac1, Fam76b, Ttc39b, Stau1, Sec14l1, Mrrf, Dnajc8, Jade2, Hnrnpu, Marveld3, Dcaf15, Dph3, Coq9, Polrmt, Atp5mf,
Lasp1, Usp34, Sugp2, Rps19bp1, Mbtd1, Chmp1a, Rnaseh2c, Zfp94, Trnau1ap, Zfp932, Avl9, Zfp846, Mrpl21, Yif1b, Col6a1, Fam98a, Slc66a3, Rab11fip3, Prkdc, Tnfsf9, Ndufb7, Narf, Cux2, Fam43a, Mospd3,
Asah1, Aldh16a1, Iqch, Hs1bp3, Rtn4ip1, Kcnh4, Gm9922, Lpin3, Klhl25, Kif23, Susd4, Zc3hav1l, Gak, Rhobtb3, Mthfs, Ccsap, Zfp287, Rab11fip1, Noa1, Mdm4, Etf1, Lmo4, Rplp0, Lrrc49, CN725425,
Colgalt1, Khk, N4bp1, Ucp2, Tacc1, Ntng2, Shisa6, Fn3krp, Bace1, Kcnq2, Tfam, Slc18b1, Prkag2, Reps1, Ddx4, Nbl1, Pdrg1, Ankra2, Mcu, Wdpcp, H2ac7, Mns1, Supt16, Erp29, Igsf8,
Kansl1l, Zfp341, Timm8a2, Ovol1, Prkcd, Rab14, Shc1, Tshr, Zfp800, Asb1, H2ax, Lrrc59, Lpar3, Acap2, Mmab, Eps8l1, Bmf, Nhsl2, Slc15a4, Anapc10, Polr2e, Cyp2r1, Mfsd12, Rtn4, Nsmaf,
Qsox1, Mcat, Flt3l, Zswim7, Jak2, Ndufa10, Gpr25, Foxp1, Bud13, Rint1, Mrps15, Taldo1, Slc9b1, Srsf4, Cpne7, Wfdc6b, Slirp, Fndc3a, Ahsa2, Ndufv1, Bmper, Ppm1n, 6430550D23Rik, Fmc1, Pcif1,
Bag5, Pde8b, Fkbp3, Cap1, Gm10382, Mier1, Ptges2, Ccdc88a, Acox3, Prdx3, Atp1b3, Ogfr, Slc35a5, Usp3, Dhrs1, Ptdss2, Ubl4a, Smagp, Dhx37, Zfp558, Jdp2, Neu2, Siral2, Dhrs7, Sucla2,
Cyld, Ankrd46, Kdelr1, Tmem131, Cep112, Herc2, Trim68, Plekho2, Rnf217, Egln2, Wac, Dop1b, Pgap2, Lacc1, Gm28778, Gdf6, Tjp1, Bfsp1, Kcng1, Foxn1, Dido1, Tmem63a, Cby1, Slc45a4, Zfp7,
Kars1, Brox, Lekr1, Trrap, Raly, Golga7, Mttp, Sdad1, Efnb2, Dpp3, Proser1, Jmjd6, Echdc1, Supt4a, Spcs3, Sf3b6, Lrrc56, Inpp5f, 4930558K02Rik, Rab11b, Bub3, Efemp2, Miga1, Zdbf2, Ppp1r13l,
Zfp142, Arc, Pggt1b, Stat5b, Vps4b, Kctd5, Chtf18, Cox4i1, Cenpe, Rb1, Pdzk1ip1, Ddx18, Adamts3, Vps11, Arl8a, Arfgap1, Vamp1, Ptpru, Meaf6, Tpst2, Tmco1, Dda1, Map3k20, Abhd14b, Szrd1,
Slc15a1, Gm29609, Capn10, Thnsl2, Pin1, Rars1, Fbxo47, Chordc1, Kdm5a, Vcpkmt, Luzp1, Tsnaxip1, Ttk, S100a6, Nrbp2, Dhx36, Pgam5, Tmem209, Derl2, Atxn1, Shank2, Lcn2, Hexim2, Dnah7b, Rad1,
Ostc, Ogfod2, Esam, Cald1, Mlxipl, Isca1, Socs3, Mob4, Zfp583, Gm10778, Rbm42, Taf10, E2f3, Oma1, Tet3, Trim24, Cenpa, Erp44, Slc22a4, Ezr, Pip4k2b, Zcchc14, H4c1, Slx1b, Sptssa,
E2f2, Chchd1, Mrps11, Ilk, Gcn1, Uba2, Gmip, Rit1, Anapc16, Phf6, Cbr1, Dlc1, Rtl8b, Setd1a, Swt1, Rab2b, Birc5, Mal, Lhx9, Tma7, Dgkz, Fam20b, Ipo9, Ulk2, Myo15a,
Lrp1, Cotl1, Plekhm3, Desi1, Mt2, Gm10643, Mettl9, Hnrnpl, Rbm27, Eps8, Slc44a2, Txndc11, Add3, Mras, Col2a1, Eef1akmt2, Eif1ad, Hltf, Snrpg, L3mbtl2, B4galnt1, Mtnd1, Trmt13, Phf8, Hnrnpdl,
Acads, Kpna1, Tlcd1, Sh2d5, Dpp8, Tlnrd1, Uba5, Pacsin3, Phpt1, Sec24c, Sdc4, Bclaf3, Slc19a2, Senp3, Spout1, Bltp3a, Shox2, Pole4, Cdc37l1, Kmt2a, Drc10, Pacsin2, Edem3, Lzic, Eif5a2,
Ncoa2, Zfp185, Wipi2, Epn3, Abtb2, Trim28, Prkx, Fbxl17, Adnp2, Akap9, Tmem200b, Slc29a3, Hspe1, Lsr, Pls3, Tstd2, Tut4, Msi1, Mmp10, Trpm7, Gm17268, Chmp2b, Gar1, Lims1, Mus81,
Cwc27, Lamp1, Bag6, Ccdc12, Hpca, Grwd1, Mboat1, Usp9x, Anxa1, Zbtb16, Prdm9, Prmt2, Ube2m, Il1r1, Pkp4, Abca17, Tubg1, Sfswap, Trp53rkb, Slc22a15, Ube2r2, Tradd, Wdr89, Iqsec2, Parp6,
Tcaim, Aida, Nbeal1, Snx11, Etfrf1, Msh5, Tmem237, Tcea3, Jmjd8, Atf7ip, Ormdl3, Tnfrsf1a, Pds5b, Zbtb43, Ep400, Ccdc68, Ythdc1, Slf1, Hip1r, Srpk2, Slc44a5, Rbm26, Ddx52, Notch1, Urm1,
Arf4, Taf11, Eps15, Cask, Sox6, Sdf2, Ndufs3, Izumo4, Disp1, Bsn, Sf3b3, Ptcd1, Tgif1, Cdc50a, Cracr2a, Tgds, Zfyve19, Thsd1, Mslnl, Dcaf12, Las1l, Cbll1, Fam13b, Nudt18, Osbpl3,
A730061H03Rik, Kat7, Pard6b, Tmx3, BC049762, Col8a1, Npc1, Proz, Aen, Lyzl4, Tpra1, Eif2s1, Fetub, Sh3bp5l, Mocs1, Rtl6, Arhgap1, Shc2, Cdin1, Amotl2, Zglp1, Ggt5, Sec14l2, H2-M5, Fdx2,
Smim30, Tbc1d22a, Msl2, Gnptg, Tmem168, Rap2a, Cd47, Cops7a, Stk4, Hbegf, Elavl1, Dux, Arl6ip6, Pias3, Taf6l, Ube2g1, Ncdn, Peds1, Ap4m1, Ppp1r15b, Ccdc97, Vps25, Nphp4, Zfp120, Gm27029,
Rbm8a, Slc6a16, Ubqln1, Jak3, Hs6st3, Fam53b, Spidr, Bcl2l11, Adgrl1, Fam131b, Mob1b, Fpgt, Ggnbp2, Acat2, E2f8, Pwwp3a, Mapk9, Mfge8, Man1b1, Pkd1, Cdk2ap2, Sertad1, Elmo3, Flrt2, Pelp1,
Atad1, Cdca7l, Mul1, Gramd1c, Cstf2, Ptpdc1, Chchd2, Dap, Stoml2, Taf6, Tmem176b, Hnf1a, Ift56, Pmp22, Snrnp35, Tmem11, Lancl2, Rassf5, Tmem60, Zfp65, Barhl1, Aldh9a1, Cln5, Alkbh7, Olfml2a,
Btf3, Rufy2, Scaf1, Zfp946, 1810049J17Rik, Grin2a, Aurka, Fbxo30, Nr4a2, Rbm18, Grk6, Fiz1, Nrp2, Rab5b, Rnf11, 2810021J22Rik, Ccdc17, Tbc1d31, Fignl1, Anapc11, Abcc10, Ift52, Gfm1, Eea1, Frg2f1,
Wapl, Lck, Zfp771, Nln, Ube2a, Sulf2, Ccdc74a, Fhdc1, Tbc1d17, Rac1, Eaf2, Wfdc8, Snai3, Crybg2, Eogt, Cln3, Zfp467, Styk1, Fn1, Naa35, Morf4l2, Pdia2, Cactin, Pdlim4, Ubxn6,
Klhl35, Terb1, Mphosph10, Mtcl1, Sh3d19, Prpf31, Med16, Wdr38, St6galnac6, Zfp618, Arih1, Notch3, Epb41, Kcng3, Tnfaip8l1, Entr1, Cenpi, Brpf1, Cd79b, Zfp719, Pogk, Prpf40a, Kif6, Nr1h3, Mex3b,
Ankrd12, Psmb2, Nadk2, Dhx30, Zdhhc12, Cops9, Wasl, Rnaset2b, Ankib1, Ash1l, Tox4, Skp2, Aldh3b1, Tsc22d4, Dhrs11, Dgke, Hspd1, Elmo1, Son, Cers1, H3c1, Smarcad1, Ift172, Cfap52, Cdh24,
Atg101, Ap3m1, Brpf3, Zc3h13, Traf7, Fars2, Lmbr1, Dmxl2, Cnst, Tango2, Nf2, Sptan1, Fbxo8, Zpr1, Serbp1, Pax9, Pex11a, Tomm34, Syncrip, Atp23, Zkscan4, Dexi, Slc12a9, Bbs12, Josd2,
Vkorc1l1, Selenot, Atg3, Lhfpl6, Pde5a, Cyrib, Xpr1, Sema3d, Znrf2, Kdm4d, Galk2, Cdca2, Bmp7, Plekha7, Zbtb45, Gdf1, Tob1, Cdk17, Klhdc10, Jarid2, H2bc21, Grm2, Tnc, Zfp628, Ndufaf8,
Pkm, Nsmce4a, Pde4d, Emb, Map3k8, Faf2, Ufl1, Scyl2, Pard3b, Slc9a2, Marchf7, Tmem121b, Hscb, Man1a2, Psmc2, Gba2, 4933430I17Rik, Set, Ezh2, Pld3, A930002H24Rik, Ltk, Erap1, Ucma, Gpr155,
Zbtb9, Rsbn1l, Zfp637, Uqcc6, Bmp4, Ube3b, Bin3, Ubac1, Bloc1s1, Nufip1, Kcnb2, Pex7, Ufm1, Gm10447, Pdxdc1, Jag1, Basp1, Rnf139, 4930524J08Rik, Dusp1, Ilkap, Letm2, Vgll4, Isy1, Plagl1,
Oxsm, Smndc1, Higd1a, Ppara, Ramac, Tom1l2, Ganab, Apbb2, Thrap3, Ankle1, Naa10, Kcnab3, Cdkl2, Mpv17l, Slc67a2, Ankrd40, Med15, Pfdn5, Plcb2, Cnn3, Malsu1, Amz2, Slu7, Cep170b, Cdc42se2,
Rap1gap, Alg2, Lsm5, Rrbp1, Alms1, Zfp622, Rpl23a, Btg3, Tex15, Ybey, Tatdn1, Gfus, Pafah1b2, Slc39a13, Cript, Znrf1, Mcfd2, Cars1, Rsrp1, Ticam1, Ciart, Tardbp, Rmi1, Tmem147, Itfg1,
Ercc6l2, Hif1a, Hlx, Kcnt1, Tmppe, Ago2, Mtor, Evi5, Zfp935, Plpp2, Xpo4, Lcor, Dmac2, Angel1, Prelid3b, Mypop, Dctn6, Odad1, Teddm2, Hcfc1, Iscu, Cbln3, Cfap36, Slc38a6, Ccdc167,
Plekhg2, Zc2hc1a, Ap4b1, Phldb3, Phtf2, Fuca1, Samtor, Zfp51, Kpnb1, Slc37a3, Pcbd1, Cblb, Marchf9, Impdh1, Mybbp1a, Add1, Gpsm2, Siah1a, Rai14, Noxo1, Ablim1, Zfp696, Dym, Gpsm1, G3bp1,
Trim13, Zc3h4, Ilrun, Pcdh18, Slc1a1, Septin4, Stk32c, Ccne2, Eddm13, Rbm20, Kdf1, Mcm7, Atg12, Uggt1, Zbtb22, Smim19, Ugt1a1, Id2, Gphn, Cenpm, Champ1, Pik3c2b, Zdhhc23, Nectin1, Phf23,
Pctp, Arf6, Akap1, Ddx54, Ddx20, Bola3, Pitrm1, Tmem42, Irf1, Vmn1r4, Bag4, Cox20, Anxa5, Med13l, Phf21a, Camk2b, Gp1bb, Plscr1, Tmem203, Incenp, Hoxa3, Ist1, Rilp, Dhx8, Gm21411,
Uspl1, Pts, Ankrd13d, Tanc1, Foxj3, Fnta, Med25, Rcor1, Bckdk, Ddx21, Rps9, Ralbp1, Hes1, Mcam, Krt14, Epm2a, Mlec, Cmas, Tbc1d15, Prkcz, Mtres1, Zfp64, Vps37b, Plekhf1, Zfp111,
Rbl1
